GO term: positive regulation of late endosome to lysosome transport
Species: Gallus gallus
Database: Gene Ontology annotations
Description: Any process that activates or increases the frequency, rate or extent of late endosome to lysosome transport.
Identifier: GO:1902824
Synonyms: up regulation of late endosome to lysosome transport; up-regulation of late endosome to lysosome transport; upregulation of late endosome to lysosome transport
Parent terms: is a regulation of late endosome to lysosome transport; is a positive regulation of vacuolar transport
Regulates: positively regulates late endosome to lysosome transport
Aspect: biological process
Evidence codes: IEA electronic annotation

Genes annotated directly (1):
- STX11 (syntaxin 11): involved in, IEA
